Organism: Mus musculus
Source: miEAA, NPInter precursor

microRNAs (2):
mmu-mir-125a, mmu-mir-125b-1

microRNA set: NONMMUG039258
